microRNA set: negative regulation of telomerase activity
Species: Homo sapiens
Database: miEAA, miRPathDB GO Biological process mature

microRNAs (1):
hsa-miR-505-5p
